Organism: Homo sapiens
Source: ChEA3 tissue library, skin
Content: genes co-expressed with the factor in samples of this tissue

Co-expressed genes (300):
CELF5, GPR35, ZNF66, LRRC4C, SLC25A48, SCUBE1, GCM1, HMGN1P14, LRRC37A, RPS3AP46, CNKSR2, CDKL1, USF1, SULT1A1, EMX2, PCNX2, CELF4, CD3G, GBP1P1, DPP6, PPIL6, EFR3B, NIFKP4, RP4-569D19.5, AC091493.1,
HTATSF1P1, TRIM72, ADRB1, LMO3, GRIA4, TBR1, SIAE, HES7, MYO3B, PCDHB1, ZNF414, FAM110D, ARHGAP44, CTC1, KLLN, PPM1N, LLNLF-187D8.1, DAW1, RPS2P45, ZNF688, ELAVL3, C16orf54, RP11-451G4.2, SUZ12P1, SERAC1,
MMACHC, CFAP157, MIR9-1HG, AC008686.1, MTHFD2P1, LYPD4, GDPGP1, SYCP3, ABC7-42418200C9.1, HINT3, TMC5, RHD, GRM3, OPRK1, SYT12, CACNA1A, PCSK6, RP11-93O17.2, PGBD4, TRIM41, ZNF333, AFMID, CTD-2062F14.2, RPGRIP1, BCDIN3D,
ALG14, GPR85, CSF2RA, PCDH17, ANKS4B, RP5-994D16.11, MIA2, RNASEH2B, NOL4, RP5-928E24.4, CACNA1E, SFI1, PCDHGB6, PIGX, IL1RAPL1, CRB1, SLC60A2P1, PDGFA, GPLD1, SHOX, FGF8, PAK5, RP11-628J14.1, DOK2, NOVA1,
RP11-350G24.2, ZSWIM1, PPIAL4G, PTGIR, AMER3, MYOG, RP11-113I24.1, UBTFL9, MON1B, ZNF268, TIMM50, DLX6, HNF1B, RP11-43P5.1, STK31, GNPTAB, ATP8A2, UBTFL11, MDGA2, AC004386.4, FBXL17, ZNF578, RSRC1, PDE11A, CNR2,
MS4A2, RP11-820K3.2, C9orf78, ANKRD13D, CAMK2B, SLC26A4, H2BC26, CHST5, MS4A10, SIX3, KCNJ3, RHOXF2B, KXD1, CCNC, SPATA4, PPARA, ZNF320, U2AF1L4, DCUN1D3, STAG2, FGF18, MARVELD3, RP11-354K4.1, ADNP, HIF3A,
KLHL30, CCNDBP1, RAB12, ARID3A, CNDP1, KCNMB1, SLITRK1, HAUS5, ZC2HC1C, CACNA1D, TFAP4, BTBD7P1, CTD-2533K21.2, SYT14, SLITRK4, PAK3, RP11-154D6.2, TRBV22OR9-2, ADAMTS18, RP11-215I16.1, TSPY14P, RP11-677O4.5, IGHD2OR15-2A, IGHD2OR15-2B, USP9YP18,
RP11-475F14.1, RP11-390C19.1, UBDP1, RP11-598G2.1, MTND5P22, CTC-281M20.3, NUP210P2, IGHVIII-67-3, RP11-5K16.3, RP11-413N13.1, RP11-726G23.8, RAB9AP5, WI2-2221J1.1, LL22NC03-102D1.16, RP4-655C5.7, IGHVIII-26-1, CTD-3216D2.4, ELOCP10, ELOCP34, ELOCP12, ELOCP6, GU182338.2, RP1-81D8.6, USP9YP16, IGLVI-42,
RP11-586K12.5, SLC25A1P2, USP9YP33, RP11-529J17.5, REXO1L9P, RP11-468N14.8, IGHVII-67-1, DNAJC19P2, IGLV3-31, RP11-76H14.5, CTD-2057D4.2, IGHD3OR15-3A, IGHD3OR15-3B, IGHVIII-25-1, TRIM60P10Y, RP11-1437A8.2, AC010518.3, NMTRS-TGA3-1, RP11-27G13.5, RP11-395E19.5, RP11-856M7.7, AC005042.1, AC006499.9, AC008622.1, AC009121.1,
AC011380.1, AC012363.1, AC016734.1, AC018902.1, AC022210.1, AC026449.1, AC055866.1, AC063956.1, AC063956.2, AC069499.1, AC073130.2, AC104581.1, AC105009.1, AL138751.1, AL158839.1, AL162426.1, AL356135.1, AP001888.1, CH17-184J24.2, CH17-184J24.3, CH17-184J24.4, CH17-220P3.1, CH17-220P3.2, CH17-220P3.3, CR759815.1,
CR847794.1, CT476828.15, CT476828.7, CT476828.8, GU182339.6, GU182343.5, GU182351.11, GU182354.3, GU182354.5, GU182358.3, IGHD1-1, IGHD1-14, IGHD1-20, IGHD1-26, IGHD1-7, IGHD1OR15-1A, IGHD1OR15-1B, IGHD2-21, IGHD4-11, IGHD4-17, IGHD4-23, IGHD4-4, IGHD4OR15-4A, IGHD4OR15-4B, IGHD5-12,
IGHD5-18, IGHD5-24, IGHD5-5, IGHD5OR15-5A, IGHD5OR15-5B, IGHD6-13, IGHD6-19, IGHD6-25, IGHD6-6, IGHD7-27, IGHV1OR16-2, IGHVIII-22-2, REXO1L10P, RP1-66C13.2, RP11-145M9.2, RP11-147B8.3, RP11-157B13.10, RP11-23E10.5, RP11-324E6.8, RP11-32B5.4, RP11-483E23.12, RP11-536P16.11, RP6-166C19.17, RP6-166C19.18, RP6-166C19.20

Transcription factor: FOXB1 (forkhead box B1)
